negative regulation of MAP kinase activity (GO:0043407)
Caenorhabditis elegans, WormEnrichr library GO Biological Process AutoRIF Predicted zscore

Set type: genes predicted for the term from their co-expression with genes already linked to it

Genes (200):
exc-7, unc-16, W03G11.4, F46G10.2, let-756, syd-1, syg-1, lin-59, unc-13, tmc-1, scd-1, tpa-1, unc-1, unc-36, Y47A7.2, F28C1.3, F26F12.3, gar-3, ncam-1, xbx-5, T13H5.1, deb-1, hlb-1, cdh-1, unc-43,
clip-1, slo-1, nhr-3, DH11.5, lev-10, gfrl-1, ptl-1, ptp-3, unc-10, zfh-2, bug-1, hlh-30, tag-278, atln-2, sma-9, shn-1, K02A6.3, dmsr-1, gap-1, spv-1, unc-53, dip-2, aat-5, kin-29, F43B10.1,
unc-44, mgl-2, mef-2, unc-9, dlk-1, tub-2, ptp-1, kin-2, ckr-2, nlr-1, C14A4.12, kcc-2, jph-1, qui-1, F54E4.3, dep-1, dyn-1, Y64G10A.7, egl-2, hif-1, inx-1, rbc-1, F32B5.7, ldb-1, unc-80,
madd-2, unc-7, Y43F8C.3, aex-3, unc-68, F57A8.1, dgk-1, wdfy-3, plc-1, unc-82, unc-14, C34F6.10, nrx-1, dys-1, soc-2, gpcp-1, lin-14, plx-2, B0198.3, hda-4, attf-4, atgp-1, gbb-1, fln-2, T28D6.4,
unc-83, tax-6, dnbp-1, saeg-1, sup-37, frm-3, vab-3, mpz-1, nlg-1, M02E1.1, rpy-1, cca-1, ctbp-1, lec-3, Y54G2A.26, pac-1, miz-1, exc-5, ace-2, unc-73, ZC455.1, cfi-1, lgc-39, tom-1, pde-4,
ceh-18, pef-1, abts-3, K09F5.6, che-12, dyc-1, unc-79, frm-7, rgs-6, ncx-2, F33G12.6, acy-3, rig-3, pitp-1, nhr-1, nep-21, olrn-1, unc-2, egl-15, nhr-45, spc-1, zfp-1, fmil-1, acy-1, T12A7.2,
wdr-62, myo-6, K05F1.6, daf-5, che-3, vhp-1, camt-1, egl-8, ist-1, lin-2, klp-4, cpna-5, pdfr-1, unc-70, egl-30, bam-2, gid-2, asd-2, lin-17, F21D12.3, unc-49, rpm-1, twk-2, tmem-24, zoo-1,
pry-1, ZC190.4, nhr-88, C24A8.6, F28E10.1, sem-4, nep-26, egl-19, kin-1, ccch-1, nep-11, T23F2.2, jac-1, unc-103, sipa-1, kpc-1, jnk-1, T01D3.3, egl-10, H10E21.5, ncr-1, egl-44, W06H8.6, kin-36, feh-1
